GO term: response to histamine
Species: Canis lupus familiaris
Database: Gene Ontology annotations
Description: Any process that results in a change in state or activity of a cell or an organism (in terms of movement, secretion, enzyme production, gene expression, etc.) as a result of a histamine stimulus. Histamine, the biogenic amine 2-(1H-imidazol-4-yl)ethanamine, is involved in local immune responses as well as regulating physiological function in the gut and acting as a neurotransmitter.
Identifier: GO:0034776
Synonyms: response to histamine stimulus
Parent terms: is a response to nitrogen compound
Child terms with annotated genes: cellular response to histamine (3)
Aspect: biological process
Evidence codes: IEA electronic annotation

Genes annotated directly (3):
- DRD2 (dopamine receptor D2): involved in, IEA
- DRD3 (dopamine receptor D3): involved in, IEA
- DRD4 (dopamine receptor D4): involved in, IEA

Further genes annotated to more specific terms (3):
- DIAPH1 (diaphanous related formin 1)
- HRH1 (histamine receptor H1)
- GABRB3 (gamma-aminobutyric acid type A receptor subunit beta3)
